response to pH
Homo sapiens, Gene Ontology annotations

Any process that results in a change in state or activity of a cell or an organism (in terms of movement, secretion, enzyme production, gene expression, etc.) as a result of a pH stimulus. pH is a measure of the acidity or basicity of an aqueous solution.

Identifier: GO:0009268
Parent terms: is a response to abiotic stimulus
Child terms with annotated genes: response to alkaline pH (4); response to acidic pH (28); cellular response to pH (31)
Aspect: biological process
Evidence codes: IEA electronic annotation; ISS sequence or structural similarity

Genes annotated directly (1):
- HVCN1 (hydrogen voltage gated channel 1): involved in, IEA; ISS PMID:16556803

Genes annotated directly: involved in, IEA (5):
- ABCC8 (ATP binding cassette subfamily C member 8)
- ARSB (arylsulfatase B)
- CLCN7 (Cl-/H+ antiporter 7)
- GBA1 (glucosylceramidase beta 1)
- P2RX5 (purinergic receptor P2X 5)

Further genes annotated to more specific terms (37):
CHP1 GPLD1 CTSS KCNK4 SCNN1B GPR151 GPR68 GJA1 GNAS SCNN1G KCNK9 TRPV1 ACER1 KCNK18 SST KCNK1 GPR65 ASIC1 MCOLN1 GNAQ ASIC2 GPR4 PKD2L1 RAB11FIP5 SERPINF1
INSRR RAB11B SCNN1D LGMN SLC9A1 PKD1L3 KCNK15 KCNK3 SCNN1A ICMT GPR31 HYAL1
